GO0007158 neuron cell cell adhesion
Homo sapiens, miEAA, miRWalk GO mature

microRNAs (11):
hsa-miR-29a-3p hsa-miR-215-5p hsa-miR-196b-5p hsa-miR-26b-5p hsa-miR-192-5p hsa-miR-335-5p hsa-miR-378a-3p hsa-miR-31-5p hsa-miR-196a-5p hsa-miR-122-5p hsa-miR-16-5p
